# abnormal axon pruning

Organism: Mus musculus
Source: Mouse Genome Informatics, Mammalian Phenotype annotations of single-gene genotypes

defects in the developmental elimination of axons that fail to participate in an active neuronal circuit by retraction, degeneration, shedding or other mechanism

Genes whose perturbation gives this phenotype (8):
- Ngfr (nerve growth factor receptor (TNFR superfamily, member 16)): Ngfr<tm1Jae>/Ngfr<tm1Jae> PMID:18382462
- Chn2 (chimerin 2): Chn2<tm1.1Alk>/Chn2<tm1.1Alk> PMID:22726444; Chn2<tm2.1Alk>/Chn2<tm2.1Alk> PMID:22726444
- Ephb2 (Eph receptor B2): Ephb2<tm1Paw>/Ephb2<tm1Paw> PMID:19182796
- Plxna3 (plexin A3): Plxna3<tm1Matl>/Plxna3<tm1Matl> PMID:12732138; Plxna3<tm1Matl>/Y PMID:12732138
- Efnb3 (ephrin B3): Efnb3<tm2.1Henk>/Efnb3<tm2.1Henk> PMID:19182796; Efnb3<tm3.1Henk>/Efnb3<tm3.1Henk> PMID:19182796; Efnb3<tm1.1Henk>/Efnb3<tm1.1Henk> PMID:19182796; 1 more
- Ephb1 (Eph receptor B1): Ephb1<tm1Cmn>/Ephb1<tm1Cmn> PMID:19182796
- Ephb3 (Eph receptor B3): Ephb3<tm1Kln>/Ephb3<tm1Kln> PMID:19182796
- Bdnf (brain derived neurotrophic factor): Bdnf<tm1Meg>/Bdnf<tm1Meg> PMID:18382462

Identifier: MP:0008960
Parent terms: is a abnormal neuron differentiation
